positive regulation of transcription initiation from RNA polymerase II promoter (GO:0060261)
Caenorhabditis elegans, WormEnrichr library Coexpression Predicted GO Biological Process 2018

Set type: genes predicted for the term from their co-expression with genes already linked to it

Genes (159):
acl-3, acl-9, act-2, air-1, aos-1, app-1, ari-1.4, asb-1, asfl-1, atx-3, bath-41, bath-42, blos-4, C04B4.2, C36A4.4, cas-2, ccz-1, cdc-25.1, cdc-7, cdd-2, cdk-1, ced-2, cpb-3, cpna-3, cutc-1,
cyb-2.1, cyb-2.2, daf-18, daf-41, dhfr-1, dhhc-6, drp-1, dscc-1, dvc-1, edc-3, eif-2A, exo-3, F52B5.2, F56F11.4, fath-1, fem-2, fem-3, fsn-1, gld-3, gna-2, gpd-1, gpd-4, gtf-2E1, gtf-2H2C, gtf-2H3,
him-3, his-74, hop-1, hpr-17, hrpk-1, htp-1, hxk-1, ima-2, inx-14, inx-22, meg-1, meg-2, meg-4, mei-1, metl-1, mex-5, mex-6, mom-2, mre-11, mrg-1, nasp-2, npp-18, npp-19, npp-22, nse-4,
oma-2, ooc-3, otub-1, par-5, pas-1, pas-2, pas-4, pas-5, pas-6, pas-7, pbs-2, pbs-3, pbs-4, pbs-5, pbs-6, pbs-7, pcn-1, pfn-1, pgap-1, pgm-3, pie-1, plk-1, plk-2, pos-1, pqn-51,
prel-1, prps-1, puf-6, pyk-1, pzf-1, rab-6.1, rad-23, rad-51, ran-1, ran-3, ran-4, rpn-1, rpn-10, rpn-11, rpn-12, rpn-13, rpn-3, rpn-5, rpn-6.1, rpn-7, rpn-8, rpn-9, rpt-1, rpt-2, rpt-3,
rpt-4, rpt-5, samp-1, snpc-1.2, spn-4, spr-2, sqv-7, srdf-3, sucl-2, sun-1, swah-1, syx-4, taf-11.2, tbc-2, tbg-1, tbp-1, tdpt-1, tmed-1, tsp-12, ubc-9, ufd-3, usip-1, vps-26, vps-29, vps-39,
wee-1.3, xpo-2, Y57E12AL.6, zif-1, zipt-1, zipt-11, zipt-7.1, zwl-1, zyg-11
